Organism: Mus musculus
Source: Alliance of Genome Resources curated wild-type expression
Aspect: anatomical structure

Genes expressed here (23):
- Plin2 (perilipin 2): (TS28, immunohistochemistry) PMID:31768046
- Tgfb2 (transforming growth factor, beta 2): (TS26, RT-PCR) PMID:40414450
- P4ha1 (procollagen-proline, 2-oxoglutarate 4-dioxygenase (proline 4-hydroxylase), alpha 1 polypeptide): (TS28, RT-PCR) PMID:41999892
- Tnmd (tenomodulin): (TS26, RT-PCR) PMID:40414450
- Col11a2 (collagen, type XI, alpha 2): (TS26, RT-PCR) PMID:21467034; (TS28, RT-PCR) PMID:21467034; 1 more
- Scx (scleraxis scleraxis bHLH transcription factor): (TS26, RT-PCR) PMID:40414450; (TS25, RNA in situ) PMID:37047606; 1 more
- Sfrp2 (secreted frizzled-related protein 2): (TS24, RNA in situ) PMID:22972626
- Dpt (dermatopontin): (TS24, RNA in situ) PMID:24108661
- P4ha2 (procollagen-proline, 2-oxoglutarate 4-dioxygenase (proline 4-hydroxylase), alpha II polypeptide): (TS28, RT-PCR) PMID:41999892
- Col2a1 (collagen, type II, alpha 1): (TS27, RT-PCR) PMID:21467034; (TS26, RT-PCR) PMID:21467034; 1 more
- Lox (lysyl oxidase): (TS24, RNA in situ) PMID:24108661
- P4ha3 (procollagen-proline, 2-oxoglutarate 4-dioxygenase (proline 4-hydroxylase), alpha polypeptide III): (TS28, RT-PCR) PMID:41999892
- Htra1 (HtrA serine peptidase 1): (TS25, RNA in situ) PMID:14973287; (TS28, immunohistochemistry) PMID:14973287
- Ly6e (lymphocyte antigen 6 family member E): (TS28, immunohistochemistry) PMID:31768046
- Col5a2 (collagen, type V, alpha 2): (TS26, RT-PCR) PMID:21467034; (TS28, RT-PCR) PMID:21467034; 1 more
- Ly6a (lymphocyte antigen 6 family member A): (TS28, immunohistochemistry) PMID:31768046
- Col1a1 (collagen, type I, alpha 1): (TS28, western) PMID:21467034; (TS26, immunohistochemistry) PMID:40414450; 1 more
- Lama4 (laminin, alpha 4): (TS28, immunohistochemistry) PMID:31768046
- Col11a1 (collagen, type XI, alpha 1): (TS28, western) PMID:21467034; (TS28, immunohistochemistry) PMID:21467034; 3 more
- Tnc (tenascin C): (TS27, immunohistochemistry) PMID:34504132; (TS28, immunohistochemistry) PMID:34504132; 1 more
- Hmcn1 (hemicentin 1): (TS28, immunohistochemistry) PMID:34504132; (TS27, immunohistochemistry) PMID:34504132
- Col5a1 (collagen, type V, alpha 1): (TS28, western) PMID:21467034; (TS27, RT-PCR) PMID:21467034; 3 more
- Rspo2 (R-spondin 2): (TS24, RNA in situ) PMID:22972626

Further genes annotated to more specific terms (12):
- Hoxd11 (homeobox D11)
- Fbn1 (fibrillin 1)
- Fmod (fibromodulin)
- Col1a2 (collagen, type I, alpha 2)
- Hoxa11 (homeobox A11)
- Col6a1 (collagen, type VI, alpha 1)
- Hoxc11 (homeobox C11)
- Col3a1 (collagen, type III, alpha 1)
- Mkx (mohawk homeobox)
- Dcn (decorin)
- Bgn (biglycan)
- Eln (elastin)

Structure: hindlimb tendon
Identifier: EMAPA:38060
Parent terms: is a limb tendon; part of hindlimb
Child terms with annotated genes: tendo calcaneus (20)
